Organism: Homo sapiens
Source: Harmonizome dataset Allen Brain Atlas Prenatal Human Brain Tissue Gene Expression Profiles
Set type: tissue
Association: gene-tissue associations by differential expression of gene across tissues
Measurement: gene expression by microarray

High expression (1638):
ARHGAP44, GDPD4, IGKV1D-8, CFAP97D1, AIRE, NOS2, RIMS1, KRTAP27-1, NEBL, TAF8, ABCC8, ULK2, MMAB, MYLK2, C16orf82, UCP1, ICMT-DT, CSPG4P2Y, PPY, REG1B, TPRXL, TSPAN2, KCNJ11, KRTDAP, MGAT5B,
IL1R2, RBP1, FAM86C1P, PHPT1, ADRA1B, RGPD4-DT, PBX4, CIB2, SMYD2, PPY2P, ARVCF, STX1A, USP32, NQO1, STAMBP, SLC19A4P, MAP4K1, KDM2A, GPR68, CHCHD6, CUTA, NSUN5P1, RPL13AP17, LRRC36, ALLC,
PPP1R14B, RETREG2, PRSS27, REG1A, S1PR2, MYL6B, FXN, CARM1, INA, MDS2, FAM174B, COA3, ARHGAP32, AKR1C6P, RAB40A, UGT3A2, ZSCAN4, NGF, BICDL1, LOC100130100, FCRL1, MRPS18A, BFSP1, RPS19BP1, COLEC11,
TMEM184A, GATD3, RPL13P5, NKD2, DHCR7, DKKL1, TLE5, GRHL1, VXN, CDRT4, NT5DC2, C2CD2, GJD4, TADA3, FAM50A, B3GNT7, REEP1, NAGS, LIN37, TEX38, ACOT7, DAGLA, DCUN1D3, C11orf52, PDGFA,
LINC01128, PAXX, SSU72, ARHGAP35, FAM90A12, IFFO2, GOLGA2P7, SLC4A9, PIK3CD, MAML2, DUOXA2, PDGFB, MRAP2, CUTALP, LOC100134173, RASGRF2, CBX4, ABLIM2, TMEM8B, LOC643797, LAMTOR2, GNG3, CADM2, LEFTY1, LRRC75B,
PDE4A, NLGN4Y, PER3, TRIM8, TMEM65, EMID1, PMFBP1, FAM167B, GSTM1, DMKN, MUSTN1, ABHD11, DNAH2, OTUD5, CLPB, THAP8, LOC728613, L3MBTL3, SYNDIG1L, ZDHHC8BP, FLVCR1-DT, C11ORF48, ALDH3A1, HIC2, TYW5,
BTBD2, DGKH, ERGIC1, MUC3B, KIF17, CHI3L2, HOMEZ, SLC38A8, CASC15, TMPRSS3, RHOXF1, ARL8A, TSR3, MTMR7, DCXR, SLC6A8, LATS1, MRGPRX1, OCEL1, SLC9A5, NAT8B, FZD10, RPS6KA4, KRT10, MYO16,
RABGGTA, OVOS1P, CDH7, BMPER, AMIGO3, CALB1, ATP9A, IL2RB, CHIA, FCHSD2, GRAMD1B, ARMCX2, C14orf119, NOS1AP, MTFMT, TINCR, SORCS2, NR2F6, MIGA2, CHGA, MYO1C, DKK3, TXNDC11, CLDN5, LOC344967,
EXOC3-AS1, SEPTIN12, POLR2L, CCDC3, OPTN, EBI3, TRPM2, SLC25A46, KCNK10, CEACAM6, POU2F1, FIGNL2, CHRM3, TSHZ1, SNN, NTAN1, LINC02210, HOXA11, TSGA10IP, P2RY2, CXorf58, DHRS12, NPLOC4, MRPL41, CATSPERB,
CDC42, FNDC5, TCEAL3, ACHE, FSCN3, NEFM, TRIM26, RNF10, ADAMTS19, RPP40, FSTL3, SLC46A1, TMEM127, KIAA0232, SFXN3, RUBCNL, SP6, TBC1D8B, RFNG, TMEM53, ANKH, PLAC1, KIFC2, KHDC3L, SMARCD3,
CHRNA2, RARS2, POLR2I, ASMTL, CDK2AP2, WDR83, IFT27, CARD19, B3GNT4, SNX30, HACD1, EPHB6, PCDH17, MCCC1, DRP2, PYY, LYNX1, ENHO, BAD, SYT5, RGS13, MICAL3, MROH8, PCNX3, MXRA7,
PFKL, OR6K3, NUDT14, IGF2R, INSL3, KCNJ12, MPV17L, STRN4, KIAA0319L, PBLD, CPNE7, FTH1P20, TMEM147, FAM90A1, AGAP9, GPR83, ZFR2, L1CAM, BEND7, GREB1, FZD10-AS1, FOXRED2, NOX5, EIF3CL, IRF5,
PSMB6, LOC100132005, KCNJ5, LIMK2, TNFRSF8, HES4, VN1R1, ZNF414, CD247, MTO1, GSTM4, STUB1, CHST2, ARHGAP26, AGBL5, IGLL3P, TUBAP2, SLC39A13, ZDHHC1, RNF220, RNF170, LINC01061, TUBA1A, CDK8, ZNF425,
SSU72P1, ADAM19, IGLL1, POLDIP2, GNB1, DNAJC13, AFAP1L2, CEACAM19, ZNF771, KDM5C, ZNF471, CAMK2N2, SLFNL1, PFDN6, FAM86B3P, ARHGAP18, ZNF648, MROH7, SLC37A1, DZANK1, FLOT1, FDX2, CCN4, ST3GAL3, AGPAT1,
PINK1, LRRC8E, GRIPAP1, FAM13B, CFL1P1, PEBP1, RAB35, LGI4, C19orf12, SHARPIN, KITLG, TYRO3, CREG2, CNDP2, DSPP, ASGR1, ECHS1, ZBTB39, PPP1R9B, SLC10A3, PNPLA7, EPHA6, ZNF295-AS1, TNP2, ZNF713,
NAGLU, COLGALT1, CT55, PTPN3, SLC6A11, DELEC1, NSD2, PCBD1, NDUFS6, ABCC3, STAP1, DGCR5, NDUFS8, NXNL1, MAGI3, YAF2, H4C3, FAM131B, GPR137, CELF4, SLC50A1, P4HA2, REEP2, FOXH1, CATSPERZ,
TPRG1L, TMEM105, LINC01547, FBXL15, SLC2A6, DMRTC1, CTTN, MIF, VAT1, BMP1, PPP1R1A, TRIM3, C5orf52, NICOL1, TCF7L2, MPV17L2, NEFL, EZHIP, COA8, SIN3B, EMC9, LAD1, PLXDC1, ELFN1, CSDC2,
NDUFB2-AS1, RAD9B, IQCF5, GAK, PLA2R1, PPP1R13B, MPP1, OAS2, SYNE3, SERPING1, ISG15, VPS39, LOC100131170, ZBTB38, SLC29A3, NACC1, CRYGC, KRT27, RNF31, TPMT, LUZP4, ELP1, ACSL3, ADGRL1, FOXN3-AS1,
TBC1D13, SHD, GPX4, MPP2, COL25A1, GUK1, SLC35E1, ZNF618, RNF167, FAM86DP, ENDOV, ZFP90, WNT3, CNTNAP4, SH2D5, TDRD12, RBM44, CDH9, LOC388849, PITPNM1, LINC02716, ENTPD2, TCEAL6, PRKAR1B, TPM1,
RNASEK, VEGFB, ADSS1, TMEM132D, JCAD, EPHA1, DACT2, MTRF1L, ZNF853, PEX14, EEF2KMT, NRSN2, PPM1F, SEC14L2, LMTK2, NAXD, LINC00632, RNF175, HIRA, TUBB8, LOC401357, WFDC8, OR2H1, RUSC1-AS1, LOC730234,
MON1B, HIP1R, SLC7A9, SLC30A2, ROPN1, DENND2A, TMEM184B, CRIPAK, LCMT1, OR10G9, B3GALT2, PLCH2, FAM86JP, LINC00852, CICP22, PRLHR, SHISAL1, NSUN5P2, MTUS2, DNAH1, KLC3, FDPS, RTL6, ROPN1B, IL10,
ACKR1, BMAL2, PROX1, SLC25A13, ZNF585A, FAM149B1, XRRA1, TP53AIP1, CACNA1B, UBC, RANBP9, BMAL1, ATOX1, CCR7, FLII, ZBTB11, ABCC10, HLF, CNN1, PNPLA3, PDZK1, CFAP92, CNIH2, PHF23, ATP8B2,
NTM, PRPH2, SURF2, MESP1, PCNX2, KCNQ1, EFCC1, MAP3K6, LOC729732, CDK5RAP1, BAALC, ITLN1, SEMA5A, TMEM169, TRIM66, NCMAP, TSPAN17, SAA1, MEAK7, CASTOR3P, ZNF461, RBMS1, SPINK2, TPRN, TRIM2,
LOC388692, COMTD1, FIBP, LOC728392, ANKRD34B, SLAMF9, KLK7, FRAS1, TSPOAP1, LINC00593, LOC100270746, ETFB, RORA, N4BP3, CUL9, CBFA2T3, USP6, LANCL2, EFNA5, CIART, LOC100287869, REP15, NCLN, STAB2, MMP21,
B3GNT3, TBX19, ERLN, CBLN2, TMEM214, FBLIM1, UQCR10, TTPA, CDK10, LRCH3, HK1, INCA1, ITM2C, LRRC24, CCR6, CYSRT1, TICAM1, DEAF1, SOD2, TRNP1, EPCIP, CAPN1, PIP5K1C, AKAP6, RALGDS,
NPS, SNX22, LOC728470, VSX2, UGT2A3, RPS6KC1, PHKG2, LOC148430, ARID5B, SHC2, CLRN3, RTP4, PACS1, CYP2D6, KLF12, PITRM1, TMEM171, ARL6IP4, SUOX, TMX4, MORN1, RD3, SHC1, VMO1, SEC14L4,
MEN1, KPNA4, ENTREP3, C1QTNF9, CNTN6, LOC100128979, RGS2, VTI1B, FAM241B, DSTN, ARL2, GHSR, CD1B, POMT1, BASP1, DEPTOR, ANKRD30BL, CC2D1A, CARMIL2, TBC1D16, TEDC2, ME1, ASIC1, UCP3, ENPP5,
SCUBE3, HMOX2, ACRV1, RTL1, BAG6, SHROOM2, GPR65, MSMP, RPS6KA1, UBE4A, KCMF1, MZT2B, C10orf95, MATN1, SEPTIN8, NUP50, PTPRF, NME6, SH3RF2, SBSN, PLEKHA8, CHRNA4, PSD2, SLC22A1, LOC283683,
RFPL1, OVGP1, PARP6, CLDN4, GABBR2, MYADM, ENGASE, MAP2K3, SRPX, ENTREP1, GSTM2, NKX3-1, CMKLR2, CMTM8, TOR1B, SLC34A1, SCARF2, CD83, SGTB, LOC400590, MAST3, THAP4, PUSL1, TRIM67, CATSPER2P1,
OC90, TMEM63A, GOLGA1, ICA1, PUM1, TARS2, CDX1, SPACA7, PRR12, LPCAT2, ACAD9, LINC01001, TRAPPC14, SPTSSB, CHTF8, FIGN, CARD14, ATP10A, PLCB1, MED24, FSD1, SCAND2P, FAM86B1, TSSK3, WFDC12,
DUOX2, DUSP22, GPR149, SLC27A4, NDUFAF1, IFNGR2, ATOSB, SYT13, ATXN2, OR2T8, HSD11B1L, DUSP15, DNLZ, RILPL1, LTB4R, PBX2, SYT3, ZNHIT1, PTGFRN, CACHD1, PLA2G12A, IL18R1, GBA2, PCOLCE2, MLLT11,
KLHL10, ZMYND11, CCDC167, NRDE2, ZDHHC14, DMD, UPP1, DENND10, PRDX5, FASTK, RTN2, AKTIP, COPS7A, FHIP2B, MEGF6, ABLIM1, STK25, GRB14, RAPGEF3, R3HCC1, FAF1, NAGPA, ANKMY1, LINGO2, KRTAP2-3,
RTL9, VPS13D, RASL10B, SH3BGRL3, LRP1, TFF3, TUBA8, SPATA33, EN2, WDR55, TP53I3, HOMER2, TRAPPC2L, FAM234A, C2orf92, OPRM1, GSTP1, POPDC2, MRPL55, FAM185A, RETREG3, MLLT6, PLA2G2C, PGAM2, RRAGC,
IKZF4, ARMC9, LOC441124, ARHGEF16, UBE2O, DECR2, RGS19, NME2, TPO, COPRS, MED29, CRYBB2P1, OPA3, SLC25A41, FBXL18, GLCE, LAMB3, UBE2MP1, VPS53, CPT1B, SLC66A2, SLC5A12, CYP2R1, TNRC6B, MTMR2,
NAPSA, LY6S-AS1, SSTR4, COCH, CDK12, RRBP1, MC1R, FOXK1, TGOLN2, PIP4K2B, ATG16L2, ZBTB37, VDR, RHOBTB1, RAB15, OR2T33, SHISA7, AQP9, PLPPR3, SAE1, NR2F1, GPR155, RNF217, ASPSCR1, OTULINL,
CDR2, PRKACG, RIT2, OR2J2, ITIH4, SLC67A2, C3orf18, STPG1, ANKRD16, PCDHAC2, HTR3D, SAMD14, GSTM2P1, ZFP30, DEFA5, MYB, C1QTNF9B, ATXN1L, C3orf85, SNHG11, TUBB7P, FBXO41, LINC01000, SVIL, ALDH1L2,
CENPBD1P, DNAJC16, FAM171A2, SLITRK6, SYT1, TMEM26, IL1RAPL1, AGAP4, JOSD1, LRCOL1, FAM78A, CYP51A1, ARHGEF28, FUCA1, NEU3, LRFN3, NCBP2, MATN3, RGS18, ACSF3, TRMT6, PRSS8, GNL3L, CDH8, GPA33,
TLCD3B, DZIP1L, TCL1A, ZNF628, CSRP3, RAB3IL1, DDX19A, PRLH, GPR153, ERP29, PRR14, SYCP2, DOK4, TULP4, EPB41L1, LURAP1L, SCUBE1, ABCB10, THSD4, NDRG4, PGM2L1, SGK1, EIF4G2, INSYN1, BCR,
RNF214, SHISA4, ATP6V0D1, PRDM15, HRC, NRG2, STX1B, ST8SIA2, HRAS, SAMD5, RBP3, CCNB3, PIGT, IL10RA, PCDHA8, STMN2, SEC61A2, MECR, MECOM, MICALL1, CNTN4, LINC01346, DES, PRKRIP1, TM7SF2,
PIGV, ATP13A5, SNTB1, SPATS2, SOX2-OT, MIR600HG, KLLN, APOOL, PYGB, TRPV2, LINC00471, MYL5, ATCAY, RNF157, CHST1, IL36G, ATP6V1C1, CALM3, LOC389831, ATP8B1, UBL5, RNF145, CREG1, IER3, GALNTL6,
RUNDC1, GALNT17, RPS2P32, WNT4, DNAJC17, RAB2A, SFMBT2, MARCHF2, ZNF527, PDZD7, SMPDL3B, FAM120A2P, LOC100287825, LINC00623, ACAD8, CNTN3, SIGLEC15, URB1-DT, UBE2M, AIFM2, MEOX2, PPP1R12C, GUCA1A, PARP8, TBC1D19,
WDR7, CCDC117, AK1, FAM157A, PIP4K2C, B3GALT4, ARL4A, TMEM52, FAM43B, RIMS3, CYP2J2, DMBX1, SLC19A1, POU5F2, HDAC10, CXXC5, LOC407835, APOA1, OPRK1, SLC25A23, EPB41L3, PLXNA1, LAMTOR4, PFKP, MRAS,
SPECC1L, HCFC1R1, STRN, PSMD8, ELOC, FLYWCH1, B4GALT2, TMED6, TXN, SIRT3, TMIE, CLN3, RASSF4, ACBD4, NDNF, CIMIP2A, HSD11B2, METTL9, SAXO5, DENND6A, CETP, CDKN1C, KLHDC8A, ITGA3, PTGER4P2-CDK2AP2P2,
PIN1P1, HGSNAT, LOC100130746, DENND4B, SYPL2, EPPK1, SCAI, ZNF875, OR56A5, DGKB, DRC4, MRPS15, COX19, C1orf159, PPIL1, SRCIN1, RIN3, RABGAP1L, PCSK1N, GABRA2, C2orf72, PLEKHM1, PARVG, SMARCD2, PTCRA,
PNMA8A, POLR1G, ABLIM3, EPS8L1, PARVB, SPMIP10, ZNF423, METTL26, CPEB1, ASS1, AFMID, UBE2W, OVOL3, FGF19, AKR1B10P1, NME2P1, SRPRB, MYO7B, OAZ2, ANKIB1, ABR, ZNF787, COMMD1, C1orf216, PI4K2A,
U2AF1L4, SLC29A4P1, TMEM25, USB1, C11orf24, BEX3, TARP, PSME2, HAGH, KCNS2, KRABD2, SMTNL1, KCTD11, CLTCL1, PIP5K1B, SLC5A11, CACNA2D3, RCAN3, PSEN2, PIN1, RPSAP15, HECTD4, PCDHA5, ATP6AP1L, LRRN1,
BLTP1, ENO4, OTX2, LINC00305, SNX15, OPRL1, NALF1, SLC9A8, FAM86C2P, ZNF629, CD8B, CPTP, SLFN13, NCOR2, MAP2K2, ZNF502, NAP1L6P, WFDC3, RPS6KA2, OR9G1, TRPM5, ABHD17AP3, NHLH2, TAFA4, NEURL2,
MTPAP, DEF6, HCG18, LOC100133920, MROH1, EHD1, RGMA, ACOXL, TBC1D22A, INPP5B, IFRD1, TUBB3, ORAI2, TPPP, TNFSF12, CCDC39, TUBG1, DND1P2, NRXN1, FKBP1B, ZNF512B, SCUBE2, LINC02076, PRRT3, F11R,
TUBB2A, CCNY, VPS9D1, ARRDC1-AS1, OR2T1, FOXD4L3, NTMT1, DOC2A, LINC01341, ZMAT5, GNA14, PYY2, ZDHHC11, KCTD16, CPNE4, KIAA0930, SHOX2, SLC29A4, TLCD1, CDK14, CEACAM20, SNAI3-AS1, DUSP2, CACNB1, ZC3H7A,
MRPL28, GUCA2A, BECN1, CNTFR-AS1, SPATA12, CEP170B, TNFRSF25, HACL2, GJB1, RSU1, CRYGD, PRRC2B, FYN, CD5L, MAGED4B, KLK10, SLC9A7, NBR2, UBR4, NOL3, NSUN4, PACS2, SPTBN2, SMPX, VNN2,
LOC100128361, TEKT5, LOC440084, KLHL33, FLJ20518, LPAL2, SH3BP5, DMRT1, SCN7A, ETNK2, TCEAL4, GSK3A, SMCO2, GPRASP3, B3GAT3, GML, LRRC61, PRELID2, PALM2AKAP2, SNHG20, PHETA1, SLC35C1, NHSL3, ST6GALNAC6, CISD3,
CASP9, TUFT1, ZNF703, ST6GAL2, SCN4A, OR6C2, PML, PDZRN3, USP30-AS1, PLK5, C5AR1, PTCD1, CDC42EP2, ECD, KRAS, FBXW9, SIRT6, TPT1-AS1, UBALD1, CHKB, PPP1R9A, CDH20, WDR1, SLC18A1, TBC1D10A,
SMOC2, IL17D, JAZF1, PCDHA1, PPP1R3B, PPDPF, GCNA, SPRYD7, EHD4, LOC100131471, TNR, TAS2R39, PDXK, PLA2G1B, ALOX12B, ZNF705D, CDADC1, ARL3, CCDC73, LOC100131582, ZNF705A, PGP, SLC5A2, TCEAL2, FKBP11,
GTPBP1, TBX10, PMS2P9, MYO15A, RGS11, RIMBP2, MEGF8, ZNF521, ETV1, RAB2B, RGS3, HCAR3, HLA-DQB2, RIMS4, PIGP, FRRS1L, ALKBH6, CHD5, ME3, CALY, CLASP1, POMZP3, BEAN1, PRUNE1, ZBTB21,
ISYNA1, LOC644662, GLRX2, QTGAL, FUT5, PRDX2, CRTAC1, LRTM2, PAMR1, LOC100130285, CCDC124, ARHGEF37, PDE4C, SCO2, CHD6, PSMC1, NMT1, CARS2, SPTLC2, UNC13A, RHOD, LRRC37A3, GPAT2, DEXI, TMEM63B,
COL14A1, AKR1E2, FNDC11, RRP36, LOC100289290, C2orf76, LRP2, NOC4L, LKAAEAR1, STAC, PODXL2, SDR16C5, TBPL1, LRPAP1, MAGED1, KCNJ16, FKRP, DRAP1, SEMA4A, JPH3, ST8SIA6, KIAA1191, BAAT, SH3D19, TMEM219,
GNAS, BARX1, VPS4A, GPRASP2, NANS, SLC9D1, MARCHF9, TCEAL5, BIRC6, CALM2, CRAT, FH, ASB15, COPS6, MTURN, EVL, ABHD17A, SMIM19, LOC100130938, DAB2IP, F10, GXYLT2, KCTD4, OR2A14, HPX,
PHYH, GDPD5, C1orf122, BEX1, RANBP6, TNP1, RNF208, NCS1, RASGRP1, LRRC74BNL, PRRT4, AMER3, CEND1, ZNF496, IRX4, PCCA, TMEM106C, CXCL5, MMD, ARHGAP31, CCND3, MAPT, AP3M2, ZNF320, AGFG2,
KCNMA1, RFPL3, ANKDD1A, GLT1D1, ZBED1, RNF185, DEFA3, VDAC1, STN1, RTN4R, SLC38A4, LRG1, ATG4B, CBLN1, TKFC, CCDC154, ZFPM1, LYSET, OLIG3, TMC8, DHX58, XPNPEP2, GNB2, TMEM41B, ADCY5,
ILDR1, DLG5, ZNF532, HEMK1, ELAVL3, CSRNP3, FNIP1, LUZP2, TLE2, FAM219A, PRRT2, BAZ1B, TOX, TPST2, LOC645181, CLEC1A, ADGRL2, ACTC1, RASAL1, LEMD2, PNPLA1, KRT18P55, BMPR2, ENTPD4, WDR81,
TRAF7, ZDHHC16, LOC728175, ACTL9, PPFIBP1, PNKP, MIIP, FAM20C, PIAS4, FAM223A, TUSC1, EEF1A1P9, IL17C, FAM151A, ACAP3, SEPTIN3, LANCL3, RNF17, MPND, ACTG1, CCDC106, DVL1, PIM2, LOC100289143, MSMB,
CLSTN1, FBXO48, ELOB, JARID2, SNAPC5, KCNH8, CTBP1, FGF13, PAX2, MEIOB, RASGRP2, LOC100287728, FKBP2, LOC400553, DLGAP4, CIMAP1A, DUSP23, ARHGAP23, CFAP221, CLDN3, GAS8-AS1, NECAB2, PMEPA1, SFI1, NUDT2,
FADS1, LINC01549, BRICD5, PEX11A, HAS2, ZNF534, CD320, WASH7P, DCHS2, CLUH, SUCLA2, SALL4, NKD1, CLCN4, SERPINB8, DPYSL2, SLFN5, MON1A, GPD1L, NOP14-AS1, PCK2, TTC39A, FBXO6, ZNF155, SLC5A6,
RELB, DAXX, DDHD2, SYCP1, NLRP8, ABHD17AP4, AKAP12, FCHO1, SLC8A3, NUDT8, ANK3, TTBK1, STOML1, RARB, PATL1, EZH1, POLR2J2, SRRM3, LGI3, TFB1M, GCHFR, RTL8C, GABRG1, SLC75A1, PCDHGA7,
TOM1L1, ADRA2B, LINC00689, WSB2, IGFL2, STMN3, MCF2L, MTMR4, NR1I2, RAB11FIP4, NR2F1-AS1, VARS2, PTP4A3, OR10W1, FTMT, NUDT16L2P, MVK, USP43, BHMT2, TMEM260, NR2E3, MASP2, ALKBH5, ATP6V0C, LOC100128164,
TNFAIP1, NRCAM, BABAM2, FLT3LG, HSPA1L, TUBA3C, CAMK2G, NANOS3, CD276, FBLN7, FAM110A, ESR1, TUBA1C

Gene set: rostral division of VL
